Organism: Homo sapiens
Source: DoRothEA
Confidence scale: A (highest, curated) to E (lowest, predicted from motifs or co-expression)

Confidence A, negative mode of regulation (2):
- EPHB2 (EPH receptor B2)
- IL6 (interleukin 6)

Confidence A, positive mode of regulation (18):
IL12B, CCL2, CSF2, SELE, CD40LG, TNFAIP3, IL2RA, CRP, CCL5, F3, CSRP1, IER3, NFKBIA, ICAM1, IFNG, IL1B, BIRC3, IL2

Transcription factor: REL (REL proto-oncogene, NF-kB subunit)
